Term: mucopolysaccharidosis type VII
Species: Homo sapiens
Database: DISEASES (Jensen lab), knowledge channel; confidence from 1 to 5
Description: A mucopolysaccharidosis characterized by a deficiency of the lysosomal enzyme beta-glucuronidase resulting in the inability to degrade glucuronic acid-containing glycosaminoglycans.
Identifier: DOID:12803
Synonyms: beta-glucuronidase deficiency; deficiency of beta-glucuronidase; GUSB Deficiency; GUSB-RELATED DISORDER; MPS7; MPS VII
Parent terms: is a mucopolysaccharidosis

Genes annotated directly (1):
- GUSB (glucuronidase beta): confidence 5, MedlinePlus
